Organism: Homo sapiens
Source: ChEA3 tissue library, prostate
Content: genes co-expressed with the factor in samples of this tissue

Co-expressed genes (299):
ARHGAP42, MET, MED13, BMAL2, SPIRE1, USP12, CLINT1, TNFRSF21, ITGA2, GNA13, PAX9, YES1, VEZF1, NUP153, FBXO34, OTUD4, SERTAD2, UTP20, XPO4, NUP50, CDYL, LMO7, CCDC6, ZC3H12C, SRPK1,
RPS6KB1, TRMT5, HIVEP2, LONRF3, ARL14, SMCO2, ADGRF1, SPAG9, PRKCI, MED14, TXLNG, NEDD1, WDR36, CDCP1, UTP25, PPTC7, RNMT, KPNA4, MYO1B, GCLM, GPD2, RIPK2, GAREM1, USP38, C3orf52,
PPARG, NKRF, AGO2, PSMA3, BIRC3, CD55, RAB22A, LIPM, NUDCD1, ITGB8, EIF2S1, SERPINE3, RBM27, CEACAM1, SYNJ2, WDR43, EIF4G2, MAPK6P3, ZBTB2, PANX1, SMAD3, FNDC3B, DDX18, ARHGAP21, TIFA,
RP11-385D13.1, RP11-640B6.1, PPP4R4, HEATR1, INO80, USP25, RP11-62J1.3, AP3M1, RNF111, TAF4B, ABHD3, ZBTB39, MACC1, ZNF281, FRS2, RAP2B, TP53BP2, KCNK1, PLCXD2, PALB2, EIF5, FBXO30, C2CD2, ALOXE3, RPL7P25,
NRIP1, KLHL11, INTS2, UTP15, AQR, TRBV29OR9-2, ECD, IRAK2, NCOA3, PDZD8, RP11-247I13.6, MID2, CAB39, TMEM92, ELF1, PAPOLA, KLF10, AFG2B, SLK, GALNT5, RP11-624D20.1, WASL, PATL1, NXPE2, SGPP2,
MBP, GORAB, SENP1, PSMD12, MED21, SLC9C1, FBXW10B, MAP4K4, SP1, RP11-530N7.2, UTP3, IL13RA2, ZNF41, ZDHHC13, CEACAM6, RP3-389A20.5, WAPL, ATP5MFP6, CHRAC1, ZMYM5, ASCC3, HMOX1, ADAD1P2, MYO5B, ANKRD40,
SLC41A2, MALL, ARCN1, TIAM1, YWHAZ, CEP192, FOXN2, CLOCK, RPS2P44, PARD3, ZNF184, DHX32, WARS1P1, TAF1A, LCN2, TAF2, SEH1L, VDAC2, RP11-170L3.4, ERO1A, IL23A, SYF2P2, ZXDB, DDX47, SEPTIN7P1,
SIRT1, JPH1, CCNT1, KLF5, KIAA1549L, STYX, GPAT3, PRDM10, RPS6KA3, HSPD1P21, ZSWIM6, B3GNT3, IFNA20P, RCOR1, RP11-113K21.3, FRMD6, MAX, HDX, ASB7, PSMC1, ANAPC1, ITCH, DDX10, MYOF, RP11-214K3.5,
IPO5, CDC27, SPRED2, SPINT5P, EDN1, DYRK2, NUFIP1, NIPA1, NOP56P3, KTN1, ANKIB1, CHML, PRPS1P2, SIPA1L1, IL7, NUP160, EGR4, HIVEP1, NCEH1, VCPIP1, POU1F1, MIMS1, F2RL1, BACH2, CLDN1,
JTBP1, TCERG1, PPP2R1B, PPP4R3A, MIB1, PIK3CA, FUT8, SLC35F2, NIPA2, NOL11, GALNT4, BMS1P8, SERPINB7, NAV2, VGLL1, CAPN2, KRTAP3-1, NFE2L3, ABHD5, PPP1R15B, VNN1, ZNF134, KPNA7, HSPH1, AHR,
MNAT1, TUBB1, PLEKHA8, FANCM, KRT12, NIP7, EXPH5, CXCL17, FAM3C, ANXA7, NRBF2, NDUFB4P11, PDP1, TEAD1, FGD6, RP11-689E3.2, ZNF398, TBK1, HECTD1, ZSCAN12P1, RBM7, LSM12P1, BCCIP, DGKE, TMEM39A,
ERGIC2, FNTB, SOCS4, SLC38A2, MYO5C, ZNF800, ZBTB21, ICE1, ZNF165, PLEKHF2, SLC38A1, ZW10, PITPNB, NR1D1, NOC3L, AC114812.10, CBFB, RAET1L, ANO6, TFAP2C, ZNF823, ETV6, AC013444.1, ITGB1P1

Transcription factor: SIX4 (SIX homeobox 4)
